GO term: telomerase RNA binding
Species: Candidozyma auris
Database: Gene Ontology annotations
Description: Binding to the telomerase RNA template.
Identifier: GO:0070034
Parent terms: is a RNA binding
Aspect: molecular function
Evidence codes: IEA electronic annotation

Genes annotated directly (1):
- B9J08_000570: enables, IEA
